Cortical Thymic Epithelial Cell (id:139)
Homo sapiens, Enrichr library HuBMAP ASCT plus B augmented w RNAseq Coexpression

Set type: marker genes of a cell type
Resource: https://hubmapconsortium.github.io/ccf-asct-reporter/

Genes (107):
- A4GALT (alpha 1,4-galactosyltransferase (P1PK blood group))
- ALDH1A3 (aldehyde dehydrogenase 1 family member A3)
- AMOTL2 (angiomotin like 2)
- ANO1 (anoctamin 1)
- ARHGEF16 (Rho guanine nucleotide exchange factor 16)
- ASS1 (argininosuccinate synthase 1)
- B3GNT3 (UDP-GlcNAc:betaGal beta-1,3-N-acetylglucosaminyltransferase 3)
- BCAM (basal cell adhesion molecule (Lutheran blood group))
- BCAR1 (BCAR1 scaffold protein, Cas family member)
- BDKRB2 (bradykinin receptor B2)
- C11orf52 (chromosome 11 open reading frame 52)
- C19orf33 (chromosome 19 open reading frame 33)
- CARD10 (caspase recruitment domain family member 10)
- CAV1 (caveolin 1)
- CBLC (Cbl proto-oncogene C)
- CCL25 (C-C motif chemokine ligand 25)
- CD151 (CD151 molecule (Raph blood group))
- CDC42EP1 (CDC42 effector protein 1)
- CDC42EP5 (CDC42 effector protein 5)
- CLDN4 (claudin 4)
- CLDN7 (claudin 7)
- COX7A1 (cytochrome c oxidase subunit 7A1)
- CTSV (cathepsin V)
- CTTN (cortactin)
- DAB2IP (DAB2 interacting protein)
- DOCK6 (dedicator of cytokinesis 6)
- DSP (desmoplakin)
- EHD2 (EH domain containing 2)
- EPHA2 (EPH receptor A2)
- EPS8L2 (EPS8 signaling adaptor L2)
- ERBB2 (erb-b2 receptor tyrosine kinase 2)
- FBLIM1 (filamin binding LIM protein 1)
- FERMT1 (FERM domain containing kindlin 1)
- FGFBP1 (fibroblast growth factor binding protein 1)
- GATA6 (GATA binding protein 6)
- GIPC1 (GIPC PDZ domain containing family member 1)
- GJB3 (gap junction protein beta 3)
- GNA11 (G protein subunit alpha 11)
- GNG11 (G protein subunit gamma 11)
- GNG12 (G protein subunit gamma 12)
- GRB7 (growth factor receptor bound protein 7)
- HES1 (hes family bHLH transcription factor 1)
- HSPB1 (heat shock protein family B (small) member 1)
- HSPG2 (heparan sulfate proteoglycan 2)
- ID1 (inhibitor of DNA binding 1)
- IL22RA1 (interleukin 22 receptor subunit alpha 1)
- ITGB5 (integrin subunit beta 5)
- ITGB6 (integrin subunit beta 6)
- JUP (junction plakoglobin)
- KCNS3 (potassium voltage-gated channel modifier subfamily S member 3)
- KRT18 (keratin 18)
- KRT19 (keratin 19)
- KRT7 (keratin 7)
- KRT8 (keratin 8)
- LAD1 (ladinin 1)
- LAMA3 (laminin subunit alpha 3)
- LAMA5 (laminin subunit alpha 5)
- LAMC2 (laminin subunit gamma 2)
- LRIG3 (leucine rich repeats and immunoglobulin like domains 3)
- MMP15 (matrix metallopeptidase 15)
- MST1R (macrophage stimulating 1 receptor)
- MYO1C (myosin IC)
- NHSL3 (NHS like 3)
- NR2F6 (nuclear receptor subfamily 2 group F member 6)
- NTF4 (neurotrophin 4)
- PACSIN3 (protein kinase C and casein kinase substrate in neurons 3)
- PDLIM1 (PDZ and LIM domain 1)
- PERP (p53 apoptosis effector related to PMP22)
- PKP3 (plakophilin 3)
- PLTP (phospholipid transfer protein)
- PPIC (peptidylprolyl isomerase C)
- PPP1R13L (protein phosphatase 1 regulatory subunit 13 like)
- PRR15 (proline rich 15)
- PRSS16 (serine protease 16)
- PSMB11 (proteasome subunit beta 11)
- PTPRF (protein tyrosine phosphatase receptor type F)
- RAB25 (RAB25, member RAS oncogene family)
- RHBDF1 (rhomboid 5 homolog 1)
- RHOC (ras homolog family member C)
- RHOD (ras homolog family member D)
- RIPK4 (receptor interacting serine/threonine kinase 4)
- RND3 (Rho family GTPase 3)
- S100A13 (S100 calcium binding protein A13)
- S100A14 (S100 calcium binding protein A14)
- S100A16 (S100 calcium binding protein A16)
- SACK1B (scaffolding CK1 anchoring protein B)
- SCX (scleraxis bHLH transcription factor)
- SDC1 (syndecan 1)
- SDC4 (syndecan 4)
- SEMA3F (semaphorin 3F)
- SERINC2 (serine incorporator 2)
- SERPINH1 (serpin family H member 1)
- SIX5 (SIX homeobox 5)
- SLC44A3 (solute carrier family 44 member 3)
- SLCO2A1 (solute carrier organic anion transporter family member 2A1)
- SP6 (Sp6 transcription factor)
- TAX1BP3 (Tax1 binding protein 3)
- TEAD2 (TEA domain transcription factor 2)
- TEAD3 (TEA domain transcription factor 3)
- TEAD4 (TEA domain transcription factor 4)
- TMEM37 (transmembrane protein 37)
- TMEM54 (transmembrane protein 54)
- TPBG (trophoblast glycoprotein)
- TRIP10 (thyroid hormone receptor interactor 10)
- TSPAN9 (tetraspanin 9)
- VWA1 (von Willebrand factor A domain containing 1)
- YAP1 (Yes1 associated transcriptional regulator)
